PARG (Homo sapiens): relations recorded in curated interaction databases

PARG interacts with ACE2 (BioGRID) [PMID 37499664]; ATF6 (IntAct/BioGRID) [PMID 25609649]; BARD1 (BioGRID) [PMID 25252691]; BRCA1 (BioGRID) [PMID 25252691]; CASP3 (BioGRID/HPRD) [PMID 11053413]; CBX5 (BioGRID) [PMID 36129980]; CCNF (BioGRID) [PMID 36114006]; CUL3 (BioGRID) [PMID 35563538]; DDA1 (BioGRID) [PMID 37689310]; DYNC1I2 (BioGRID) [PMID 35831314]; EGLN3 (BioGRID) [PMID 26972000]; EP300 (BioGRID) [PMID 33742100]; EZR (IntAct/BioGRID) [PMID 29568061]; H2BC10 (IntAct/BioGRID) [PMID 25281560]; H2BC4 (IntAct/BioGRID) [PMID 25281560]; H2BC6 (IntAct/BioGRID) [PMID 25281560]; H2BC7 (IntAct/BioGRID) [PMID 25281560]; H2BC8 (IntAct/BioGRID) [PMID 25281560]; LIN28A (IntAct) [PMID 34816099]; MAX (BIND) [PMID 12808131]; MYC (BIND) [PMID 12808131]; NAA40 (BioGRID) [PMID 33916271]; NTRK1 (BioGRID) [PMID 25921289]; PARP1 (IntAct/BioGRID) [PMID 23481255, 34079125]; PCLAF (BioGRID) [PMID 21628590].
PARG interacts with SPSB4 (BioGRID) [PMID 33961781]; TAF1 (BIND) [PMID 12808131]; TRIM28 (BioGRID) [PMID 36129980]; TRIM67 (BioGRID) [PMID 36215168]; ZRANB1 (BioGRID) [PMID 35944360].